# GO0010894 negative regulation of steroid biosynthetic process

Organism: Homo sapiens
Source: miEAA, miRWalk GO mature

microRNAs (18):
hsa-miR-373-3p, hsa-miR-124-3p, hsa-miR-92a-3p, hsa-miR-32-5p, hsa-miR-103a-3p, hsa-miR-20a-5p, hsa-miR-193b-3p, hsa-miR-106b-5p, hsa-miR-335-5p, hsa-miR-142-3p, hsa-miR-100-5p, hsa-miR-375-3p, hsa-miR-29c-3p, hsa-miR-192-5p, hsa-miR-107, hsa-miR-183-5p, hsa-miR-26b-5p, hsa-miR-215-5p
